# Puerarin

Organism: Homo sapiens
Source: DSigDB
Evidence: ChEMBL activity

Targets (1):
- ESR1 (estrogen receptor 1)
